Transcription factor: MYBL2 (MYB proto-oncogene like 2)
Species: Homo sapiens
Database: ChEA3, ReMap ChIP-seq library
Content: genes near the strongest ChIP-seq peaks of the factor, merged over experiments

Putative targets (1453):
AFP, ALB, APOB, IRF2BP2, H3C10, H2AC14, H2BC14, H2AC13, H2BC13, H4C11, FGL1, AHSG, H4C12, LINC00184, H2BC15, H2AC15, PCM1, H3C4, H2AC7, H2BC7, FN1, FETUB, H4C5, HLF, H4C4,
TM4SF1-AS1, TM4SF1, LYZ, H2AC4, H3C2, H2BC8, H2AC8, HNMT, H2AC6, H2BC4, H2BC3, AFM, H3C3, H4C2, SLC38A2, YEATS4, H3C6, IGFBP1, MIR21, XBP1, H2BC5, H1-4, UBC, MIR5188, RNU6-450P,
H1-2, H2BC17, H2AC17, H3C12, H4C1, CCN2, H2BC6, MT-ND4, MT-ND4L, MT-TR, MT-ND3, MT-TG, MT-TH, H3C1, MT-TS2, MT-TL2, MT-ND5, MT-CO3, RNU7-26P, HCG20, MT-ATP6, MT-ATP8, MT-TK, MT-CO2, MT-TD,
MT-TS1, H2AC16, H1-5, DUSP6, MT-CO1, MT-TY, MT-TC, MT-TN, MT-TA, MT-TW, MT-ND6, MT-TE, MT-CYB, TAF9B, MT-ND2, MT-TM, MT-TQ, MT-TI, CP, H3C11, H1-6, MT-ND1, MT-TL1, H4C13, MT-TT,
MT-TP, RN7SL353P, SNTB1, PSMD5, MT-RNR2, MT-TV, H1-1, H4C3, MT-RNR1, MT-TF, RNU6-927P, APOA2, ERRFI1, PTP4A1, IER3, GK-IT1, TOMM40L, ABALON, IER3-AS1, HMGN4, FLOT1, ROCK2, MIR4444-1, HNRNPA3, MIR5187,
EML4, TRIM7, AURKB, DEPP1, H1-3, BCL2L1, GK, PHF19, SERPINE1, LINC01962, H4C8, H2AC12, H2BC12, TF, MIR3143, FCER1G, H2AC11, H4C9, H2BC11, HJV, LINC01556, TMEM212, CCL20, RNU1-70P, PHLDA1,
SCN1A, MIR3175, LINC00324, FOXQ1, GPC3, HES1, RNASE4, ANG, TCIM, MIR3193, ID1, FGA, SERPINA1, RN7SL471P, SERPINA2, TRNP1, CHD2, SRPRB, H2AC20, CCDC117, H2BC21, ZMYND8, RHOB, BOLA1, OR6S1,
H2AC21, TRIM41, MIR4638, FOXF2-DT, HCG14, PRDM10, LINC01623, PRDM10-DT, PCBP1, HNRNPF, MIR6506, TFPI, H4C6, HCG11, HS1BP3-IT1, NR1I3, LINC01348, LDLR, PCBP1-AS1, MMD, DLGAP1-AS2, KLF6, HFE, MIR3148, SNORD3J,
F2, RN7SL215P, RNVU1-6, NFE2L2, LINC01719, AGPS, MIR5582, HCG15, OR2B2, RNU6-502P, ADGRG6, ALOXE3, HES7, F5, INSIG2, RNASE11, GSAP, LINC01132, TAT, AGT, FNDC3B, MARF1, NDE1, MIR484, PLD1,
RPS12, SNORD101, SNORD100, SNORA33, MIR3128, LINC01173, RNA5SP397, MIR6728, A2M, LASP1, DHRS2, ZNF22, MAT2A, NCOA4, SMLR1, NR1D1, FAM169A, PARP16, G6PC1, TMPO, VEZF1, ZNF22-AS1, RNU5B-1, LINC02453, RPS6KA3,
TMBIM1, AMDHD1, TRIM27, LINC00671, DLGAP1-AS1, CAPZA2, TMPO-AS1, CCDC38, TFB1M, MTUS1, CCDC142, TTC31, POM121L2, BORCS6, ACTN4, RPL23, LINC00862, PCK1, TPX2, MRPL53, SAP25, GGCX, VAMP8, FZD5, RNU5A-1,
OR1F1, RNU6-930P, LRRC8D, SNORA21, SNORD49A, SNORD49B, SNHG29, SNORD65, ACSL5, IL1R1, LINC02539, MIR483, OLMALINC, SNORA73B, RNU6-287P, LAMB1, FAM174B, NUCKS1, H2BC10, SRSF1, ZNF217, SNORA21B, MIR4482, MDM2, TUBB,
SNORA73A, ELL2, RNU6-971P, H4C7, MIR3646, GSTO2, SCARB1, RNF43, LGALS8, LINC01637, RNU5F-1, PLIN2, MOGS, MALAT1, H3C8, SNHG32, SNORD48, SNORD52, SNHG3, RN7SL734P, RCC1, LMNB1, MIR3692, LMNB1-DT, SCGN,
RN7SL470P, DUSP1, SNHG25, SNORD104, MIR4775, SNORA50C, RN7SL126P, UBE2D2, TXNIP, RNU6-471P, RPL9, LIAS, SPATS2L, COG1, LINC02058, MIR4651, RN7SKP183, CCNL1, TRIM71, SNORD12, TENT5B, MDC1, SNORD12B, ANKRD40, H3C7,
LINC00533, MSL1, LINC00844, CBX3, CHASERR, ZKSCAN1, LINC02288, AGFG2, DHX8, H2BC9, TAT-AS1, MIR3189, WBP1, ERN1, SNORD12C, HSPA1B, RNU5D-1, TMEM140, SRSF10, HNRNPA2B1, HEXIM2, FLNB-AS1, KIF22, H2AZ2, ZNFX1,
RNU6-384P, H2AZ2-DT, UPP2-IT1, DSP, ZNF19, TMEM72-AS1, APOC3, ZFAS1, BCL6, DEPDC1B, TGFBR2, HEXIM1, PPP1R3G, LINC01948, IGF2-AS, PLEKHB2, YAP1, RASSF4, SLC2A2, GCAT, IRF2BPL, PIM1, INO80B-WBP1, INO80B, ENO1-AS1,
ADAMTS4, APOA1-AS, MIR3153, SECISBP2, CKS2, H1-0, IGF2, MBNL3, ENO1, C1GALT1, LINC01991, ARHGAP18, FGG, MIR6883, RNU6-1061P, SIAH2-AS1, DHCR24, SPHK1, ACOX1, TEN1, TEN1-CDK3, FAM168B, NTRAS, SNORA24B, MIR5591,
APOA1, PSMD1, C2orf72, SNORD67, MRPS23, WEE1, AP1S1, RN7SKP224, TOP2A, TRIM24, APOA4, H1-10-AS1, LINC01909, FBXO5, WWC2, ZCCHC10, WWC2-AS2, LIVAR, UGT2B10, KIF2C, SIAH2, SFPQ, H1-10, SP3, FST,
LUC7L3, KDF1, MIR1288, LINC01012, RN7SKP223, SNORA24, HNF4A-AS1, SNORD17, MIR26B, NDUFS2, LINC01816, GDF15, SNHG8, VAMP5, USP5, FTL, ZNF839, CDCA3, MAT1A, CDK5RAP2, IDNK, FGB, LGALS8-AS1, JADE1, LINC02119,
POR, LINC01792, ATL2, PNRC2, FAM99B, AIFM3, NUDT13, MLXIPL, LBX2-AS1, FAM184A, SULT2A1, PDLIM5, ZG16, ZHX2, COX4I2, CCL16, RNA5SP192, MYC, TNS3, HGD, HMMR, LINC01344, NUDCD2, RMDN2, RN7SL1,
TMIGD1, MIR6513, H2AX, CTDSP1, TOMM70, LBX2, LNP1, KLB, CASC11, LINC01775, TMEM123, GALR3, CTSZ, SYNJ2-IT1, PTPRK, NID1, RNA5SP277, TIGD2, HRG, ZSCAN16-AS1, NEK2, RNA5SP111, FAM13A, CCL14, CXADR,
NEDD9, RNU6-304P, AXIN2, APOLD1, HSPA1A, DHRS3, DDB2, EPAS1, CASC19, SNORD96A, FMC1-LUC7L2, MAZ, SPMAP1, IGFBP3, LUC7L2, ZSCAN21, HM13-AS1, HSPA1L, GLRX, GPT2, SNX25, LINC00261, LINC01554, FAM99A, LINC02435,
MTRF1L, MIR6886, GSN-AS1, CFAP97, EFNA1, SLC50A1, C9orf152, MBL2, TPI1, SCARNA13, GLRX5, CDC73, ITIH2, KCTD2, MIR4491, TUBB1, SNHG10, RNU6-547P, FMC1, RN7SL163P, SNORA11F, PBRM1, SNORC, ZNF184, CDKN1B,
PACSIN3, RANGAP1, VIL1, MGME1, SNX5, SLC17A2, LRRC25, SHROOM1, TCAF1, SNORD95, FRK, COG3, BTN1A1, MTSS1, RPL27A, FAM53C, ASF1A, RNU1-62P, ZKSCAN8, CDC25C, PEX13, C2CD2L, RNU6-362P, NCEH1, FBXO24,
SLC18B1, CYREN, WASL, HSPA6, MXD3, SRSF2, SMARCA1, PUS10, RNA5SP146, FSAF1, GNPAT, FOXA2, SNORA3A, BHLHE40-AS1, MIR92A1, MIR19B1, CALM2, MIR4653, ABT1, MIR636, RNU2-62P, MIR20A, AKIRIN2, SNORD19, BHLHE40,
MIR19A, RN7SL573P, ATXN1, ATF7IP2, MIR18A, SOS1, CMIP, TMEM169, MIR17, PSD4, GNL3, LINC01614, MFSD11, SNORA3B, DPM3, ID2, CFLAR, SLC39A14, SDC4, RN7SL277P, RNA5SP110, CCDC148-AS1, ALDOB, PRPSAP1, SNORD19B,
ANXA2, PECR, CCL15-CCL14, PPP4C, ACSL3, LINC01124, SP5, FRAT1, CCL15, ZSCAN16, LRR1, ID2-AS1, RNU1-133P, UGP2, MRPL51, PCYOX1, CCNG1, WDPCP, LMNB2, ZNF3, TOB1-AS1, ODAM, ZNF487, CX3CL1, SYNJ2,
RPS29, SMAD3, LRRC23, TMEM107, DEPTOR, SERPIND1, GLRX2, WWTR1-IT1, RTKN, RNU5E-4P, NCAPD2, PCGF1, GAPVD1, SOX9, TOB1, SNORD69, RNU6-336P, MSMB, PAQR8, MIR658, SCAND3, EVA1A, SLC25A13, LDHA, PFAS,
SPRY1, UQCRQ, TNFRSF10A-AS1, DPAGT1, GADD45B, SGCE, PEG10, FTH1, GDF9, MIR17HG, TLE1, MIR1285-2, SOWAHC, BPIFB2, RNU5E-1, SEPTIN10, TRIM66, BAX, CTC1, ATP5PD, NAV2-AS3, RNU6-406P, PER1, MLLT10, PHYHIPL,
AMN1, RNA5SP140, TOX3, SKIDA1, HNRNPU, EPOP, SPRED2, LRCH4, XXYLT1-AS2, RNU6-1079P, TERF2, HINT3, MIR659, CDC37L1-DT, PPIL3, NIF3L1, CDC37L1, FAM50B, MIR6745, RN7SL416P, LINC00824, GMNN, ALDOA, NFS1, MIR4645,
EIF3L, NUGGC, ASXL1, ROMO1, SGK2, HYAL3, NAA80, IFRD2, ANKRD54, CPE, SERPINA3, RN7SL36P, MIR2117, PON2, CDK3, TDRD7, ABCC2, RN7SL636P, ANKRD37, MIR2117HG, NDUFV2, LRP2BP, TIA1, C6orf141, C2orf42,
CDC42EP4, ZNF408, C6orf47-AS1, BPHL, MIR6787, HSD17B11, FRAT2, BAG6, VSNL1, COBLL1, LINC01910, APOM, CTCFL, PRRT2, RNU6-887P, NEAT1, RNU6-24P, ARHGAP1, FXYD4, NR1H4, SNORA74C-1, POU2F1, ZNF311, NCMAP, C6orf47,
EEF1A1, PRR11, NKD1, USP1, CDCA4, SKA2, ZC3H7B, SNHG5, SUN5, HMGB2, PAFAH2, P4HA1, LAPTM4A, MALSU1, SMARCD2, IBTK, RNU6-312P, RBCK1, CLPB, ELOVL2, HK2, KIF20B, SNORD118, LDHC, CLK1,
DCTPP1, GTF2A1, SCARNA10, METTL15, RNU6-481P, KIF18A, SLC25A30, CHEK2, MYL12A, FARP1, ELOVL2-AS1, ARFGAP2, MIR3159, SEPHS2, HNRNPUL1, HSCB, MIR4999, ADORA2A-AS1, SHF, NFKBIA, RNA5SP429, RACK1, PANK1, RNU6-990P, CNIH1,
RNU4-60P, PART1, C4BPA, SLC25A30-AS1, SERPINB1, SNORD50B, PIK3CB, RAB11B, IL6ST, RNU6-1128P, MAN1A1, MIR4699, CSNK2B, MIR549A, PTPRN2, LINC01022, LBR, HMBS, H4C15, CITED2, LINC02413, LPIN2, HIBCH, INPP1, ZNRF3-IT1,
C4BPB, IGF2BP3, RAB11B-AS1, RN7SKP237, ASPM, CDS2, MGST2, KDM3B, MAP1LC3B, HOXA4, HOXA-AS3, CYB5D1, TM4SF18, PCNA, MIR5707, MOK, RNU4-49P, PRDX1, ELP3, ARID1A, LEAP2, TOR1AIP1, UPB1, CAND1, KRTAP5-6,
LINC01762, ONECUT2, GAPLINC, RN7SKP198, NBR1, HAL, TLX2, MIR548D2, SUPT4H1, LINC01291, RSBN1, BPIFB6, GPANK1, MGAT4A, BRCA1, SH2D6, TRA2B, CAPG, IRS1, RFK, MDC1-AS1, PRSS16, MEMO1, RNU6-900P, LINC01303,
RNU6-907P, COPS6, RNU6-97P, ARMH1, DCAKD, CALR3, CYP27A1, KIAA2013, SLC22A25, C19orf44, RNF181, RNF113B, TMEM53, RNU4-1, ARHGAP5-AS1, MIR3142HG, COX20, DGAT2, TNFRSF10D, HSPA5, TOR1AIP2, IRF2BP1, HNRNPLL, BAIAP2L1, DCAF11,
RNU6-532P, METTL23, VGF, TATDN3, JMJD6, HYAL1, RNU4-2, AMBP, FABP1, NSL1, MIR3142, CCNB1, CHD3, TANK, ARMH2, VAMP2, ARHGAP19, RNA5SP95, RFFL, SNORA80C, NAA38, NRL, TTR, ARHGAP19-SLIT1, MIR6516,
SACK1D, ATP5F1E, JPH4, MIR301A, ARHGAP5, SPCS1, TBL2, SCARNA16, AJUBA, DAPK1-IT1, LAP3, CD2BP2, RRBP1, LSM2, KLF3-AS1, PPP6R3, ZCCHC8, RNU6-1010P, RNU6-1250P, PRELID1, REPIN1, RPP40, PPP3CC, RAB24, LINC00870,
RSRC2, ORMDL3, ATF2, SMPDL3A, CCDC107, SLC17A9, PROZ, RN7SL681P, TBX6, TMEM88, HP, TRIM55, MIR933, ABLIM3, KNTC1, HPR, RHOF, SYS1, HNF1A, GNB3, PLCD3, PGAP3, VTRNA1-2, SNORA25, SNHG12,
CDH1, CTSB, ITPR2, ALG8, KCTD21-AS1, ERBB2, CDKN3, SNORA44, TDRD15, RNU7-156P, SCYL1, GSDMB, SNORA32, KLF3, NPC1, ACTR3, KPNA2, MRPL58, SPATA6L, VPS54, PBX3, SNORA61, MRPL35, RNY4, RNY3,
SHC1, SNORD6, CLDN1, DSE, LINC01089, CLDN16, TSPYL4, MIR3610, RAD21-AS1, AADAC, SLC2A8, RAD21, VNN3P, CKS1B, SNORA1, KYNU, ZFP36L2, ZCWPW1, LINC01708, CHKA, MIR3649, TAB3, PSPH, SNORA8, SETD1B,
SNORD99, CCT6A, MIR1915HG, APOH, RAB42, HNF1A-AS1, ZNRF3, NEU1, ATP6V1G1, MEPCE, RNA5SP84, RNASE12, CYB5B, LINC01625, RNU6-20P, GLT8D1, GSTO1, SPIRE2, HLA-DMA, ZNF775, RANBP3, CYP3A43, SNORD5, LINC02538, LINC01126,
BRD2, SNORA18, RMI1, MIR1304, MIR1915, HNRNPK, CDC20, TMED5, CASP10, RERE, ACBD4, MIR4258, LINC01714, RNASE8, BMF-AS1, PAGR1, RAD23B, NEK10, MIR25, UQCRC2, ZBTB10, ZNF213-AS1, GSE1, NMT1, MIR93,
RN7SL396P, LRAT, C14orf93, PPRC1, SLC16A3, MPC1, ZFP36, SNORA70F, IMMT, LY6G5B, RN7SKP52, SNORA40, SYS1-DBNDD2, MIR106B, RN7SKP213, SIRT4, PRKAB1, EIF1AX, STIL, ADH6, LGR4, BLVRA, RPL14, PCK2, MIR8082,
GK-AS1, C12orf76, EEF1E1-BLOC1S5, UBE2C, EEF1E1, PNKD, SNX8, FBXO31, LINC01620, EIF3B, ZNF516, WWTR1-AS1, BACH1, INAVA, LINC00607, CCDC18, BAAT, AAMP, ERMP1, CLIP1-AS1, KIFC3, LINC01447, PPP1R35, LINC00189, VTRNA1-3,
MIR4734, FBXO38, SERPINA5, PNPO, ZNF516-DT, LSMEM2, MIR4530, RNU7-45P, LINC01485, RNU6-762P, SP2-AS1, UQCRHL, MIR145, FMNL2, VTRNA1-1, RPL15, ALG14, B4GAT1, LINC02331, CUTALP, ANGPTL4, RNY1, STK11IP, RN7SL344P, TMEM135,
KAAG1, SH3PXD2A, RNU7-11P, CDK1, SERPINA4, FANCA, LINC02487, NQO2, LINC01011, XRCC5, CYB561A3, RNU6-1276P, IER5, RN7SKP114, LIN54, COASY, EGLN3-AS1, TMEM212-IT1, GHET1, CASC3, ARG1, EEF2K, PTAR1, COL21A1, PLPP6,
MIR7854, CCDC163, TP53INP2, MMACHC, ZNF771, LINC01482, MIR1208, CCDC25, TMEM138, ESCO2, CREB3L2, GPATCH1, UBAP2, RNU6-218P, DCDC2, AHCY, ST3GAL2, CAVIN2, PLOD1, ACOX2, GAPDH, PLEKHG2, EIF1AX-AS1, TNFSF4, SNHG20,
SEC14L1, NR0B2, BKGD, SSTR2, HSPE1, MSMO1, HILPDA, BIRC5, MTMR12, MIR378H, PHF10, AKR1D1, PGRMC2, HCG9, MATN3, EIF2AK1, EPB41L2, SLC25A33, MIR4429, PRR15L, HSPE1-MOB4, RN7SL22P, CKAP2, FCGR3A, PPP1R3E,
NUDT9, MIR4779, TBX4, MIR143, RNU6-126P, LINC00880, ATP7B, RNU6-752P, BDH1, ERBB3, CNOT10, ACTL7A, ALG11, TBC1D10B, RBM39, RNASE7, RNU6-958P, HOMEZ, TRPV2, RPS18, VPS52, FAM135A, SNORA22B, CHD4, RN7SL34P,
SCD, DCAF7, SNRPG, NUDT2, RAPGEF6, SHANK2, MYL11, TST, PCP4L1, FRMD8, RNU6-288P, BCL2L2, FITM1, ETV4, ITGA2, IQGAP3, YPEL3, BCAR3, SLX4IP, SLC11A1, LINC01191, TMEM14C, PPP2R1B, TRAPPC6B, LIMK2,
MIR760, RNU6-378P, PXMP4, TPT1-AS1, TPT1, SRSF7, GEMIN6, CEBPB-AS1, TBCCD1, MYOM1, MPST, SAT1, RNA5SP145, SPEN, OBSL1, KHDC4, SNORA80E, MIR4262, HADHA, SLC25A19, WNK4, RIT1, RNU1-58P, BRMS1, SLC43A1,
EGFR-AS1, PIGL, ADIG, MKKS, BANF2, MIR1278, CEBPB, RGN, GNRH1, BCL2L2-PABPN1, RNU1-52P, RNU1-108P, HSDL2-AS1, RNVU1-34, SLC25A45, HYAL2, RN7SL851P, RNU6-23P, MLLT6, VPS36, MIR4295, PNISR, RNU6-524P, HSPA4, FAM85B,
RN7SL190P, ASPSCR1, LRP10, RXFP4, SNORA31, MVP, SOWAHA, ZBED1, DENND4A, SNORA14A, ASAP2, KIAA1958, CFAP43, MLX, RN7SL105P, PYGO2, ENTPD3-AS1, RTN4RL2, NCOR1, RNU1-7P, RNU7-14P, SUB1, SLC17A1, DSCC1, MAPKAPK3,
MRPS10, HYCC2, NDUFB3, RNU6-1206P, CA9, B3GALT4, C3, CISH, MIR5093, MIR3137, PSME1, BLOC1S5, SLC35D2, HADHB, BLOC1S5-TXNDC5, MIR6872, RNU6-1093P, CDC42EP1, FLAD1, CFL2, SNRPD3, RN7SL63P, RAPGEF5, SLC13A3, GMDS-DT,
RNF26, GMDS, GPR171, HDHD3, UTRN, PNN, STPG4, MIR146A, SLC17A3, SPSB2, SV2A, SULT1E1, AP4M1, USP39, GUCD1, ZNRF1, SCARNA9, GPRC5C, SHLD2, CMPK1, ZNF281, PEBP1, SIT1, MCM7, RAB17,
GPR37, TNRC18, MIR6734
